Gene list: dol-P-Man:Man(5)GlcNAc(2)-PP-Dol alpha-1,3-mannosyltransferase activity
Species: Homo sapiens
Database: Harmonizome dataset GO Molecular Function Annotations 2025
Description: Catalysis of the reaction: an alpha-D-man-(1->2)-alpha-D-Man-(1->2)-alpha-D-Man-(1->3)-(alpha-D-Man-(1->6))-beta-D-Man-(1->4)-beta-D-GlcNAc-(1->4)-D-GlcNAc-diphosphodolichol + dolichyl D-mannosyl phosphate = H(+) + alpha-D-Man-(1->2)-alpha-D-Man-(1->2)-alpha-D-Man-(1->3)-(alpha-D-Man-(1->3)-alpha-D-Man-(1->6))-beta-D-Man-(1->4)-beta-D-GlcNAc-(1->4)-D-GlcNAc-diphosphodolichol + dolichyl phosphate. (Gene Ontology, GO_0052925)
Link: http://amigo.geneontology.org/amigo/term/GO:0052925
Set type: molecular function
Association: gene-molecular function associations from curated gene annotations
Measurement: association by literature curation

Genes (1):
ALG3
